Organism: Homo sapiens
Source: MSigDB 2026.2.Hs, Human Phenotype Ontology

Members (9):
- CDH11 (cadherin 11)
- FAM20A (FAM20A golgi associated secretory pathway pseudokinase)
- FLNA (filamin A)
- HOXD13 (homeobox D13)
- IKBKG (inhibitor of nuclear factor kappa B kinase regulatory subunit gamma)
- LMNA (lamin A/C)
- PTH1R (parathyroid hormone 1 receptor)
- SH3BP2 (SH3 domain binding protein 2)
- ZMPSTE24 (zinc metallopeptidase STE24)

Set: HP_IMPACTED_TOOTH
Impacted tooth. A tooth that has not erupted because of local impediments (overcrowding or fibrous gum overgrowth). [https://orcid.org/0000-0002-9338-3017]
Exact source: HP:0011079
